# Eip93F (Ecdysone-induced protein 93F)

Organism: Drosophila melanogaster
Source: GTRD 18.06
Method: at least one ChIP-seq meta-cluster of the factor in the promoter, -1000 to +100 bp from the transcription start site

Bound genes (13):
CG10062 CG6231 CG42287 CG2930 lncRNA:CR43654 tai Gs2 CG7029 CG14100 CG2145 CG7860 yin CG12643
